embryonic/larval dorsal tracheal branch 9
Drosophila melanogaster, FlyBase phenotype annotations (phenotypic class, or the anatomical structure affected)

Any embryonic/larval dorsal tracheal branch (FBbt:00000265) that is part of some tracheal metamere 9 (FBbt:00005034).

Identifier: FBbt:00000274
Synonyms: DB9
Parent terms: is a embryonic/larval dorsal tracheal branch; part of tracheal metamere 9

Genes whose perturbation gives this phenotype (2):
- esg (escargot): esg<G66> PMID:8951068; esg<35Ce-1> PMID:8951068; esg<35Ce-3> PMID:8951068
- tkv (thickveins): tkv<8> (embryonic stage) PMID:7720555
